# IKZF5 (IKAROS family zinc finger 5)

Organism: Homo sapiens
Source: DoRothEA, low-confidence levels D and E
Confidence scale: A (highest, curated) to E (lowest, predicted from motifs or co-expression)

Confidence E, positive mode of regulation (453):
ABCA5, ABHD18, ACADSB, ADNP2, AGO3, AKAP9, ALG10B, ALG13, ANGEL2, ANKRA2, ANKRD12, ANKRD13C, ANKRD49, AP2S1, ARGLU1, ARID4A, ARID4B, ARL5B, ASB3, ATF2, ATG12, ATG14, ATG2B, ATOSA, ATP11B,
BAZ2B, BBIP1, BCLAF1, BEND7, BLOC1S6, BMI1, BNIP3L, BRAF, BRD1, BROX, BRWD1, BSDC1, BUB3, C1orf52, C9orf72, CAPN7, CAPNS1, CCAR1, CCDC174, CCDC186, CCDC59, CCDC66, CCNB1IP1, CCNL1, CCNT1,
CCNT2, CCP110, CCSAP, CD2AP, CDC16, CENPC, CEP120, CEP170, CEP44, CEP57, CEP70, CEP95, CFL1, CGGBP1, CHD1, CHD2, CHIC1, CHORDC1, CLDND1, CLK1, CLK4, CNOT2, CNOT6L, COX5A, COX8A,
CPSF6, CRAMP1, CRBN, CREBRF, CREBZF, CRTC2, CTC1, CTDSPL2, CWC25, CYLD, DBF4, DCAF16, DCP2, DCUN1D4, DDX47, DENND4A, DENND6A, DICER1, DLG1, DMTF1, DNAJB14, DORIP1, DPY19L4, DUSP11, E2F5,
EIF4A2, ELF2, ELK4, ELP2, EMSY, EPC1, EPS15, ERO1B, ESCO1, ETNK1, EXOC1, FAM133B, FAM135A, FAM13A, FAM76B, FAM91A1, FAR1, FBXL4, FBXO3, FBXO33, FBXW7, FCHO2, FGFR1OP2, FMR1, FNBP4,
FNIP1, FNTA, FRA10AC1, FXR1, FYRD1, G6PD, GABPA, GATAD1, GCC2, GCFC2, GNRH1, GPALPP1, GPBP1, GPBP1L1, GTPBP10, GXYLT1, HAUS3, HAUS6, HECA, HELZ, HMGB1, HMGXB4, HNRNPD, HNRNPDL, HNRNPH1,
HNRNPH3, HSPBAP1, HYCC2, ICE2, IDH2, IFT20, ING3, ING5, INO80D, IST1, ITCH, ITSN2, JMJD1C, JMY, KANSL1L, KANSL3, KBTBD2, KCTD6, KIAA1586, KIF27, KLHDC1, KLHL24, KLHL28, KMT2E, KPNA5,
KRIT1, LCORL, LEMD3, LIN7C, LRCH3, LRIG2, LRRC37B, LSM8, LUC7L3, MALT1, MAP3K2, MAP3K7, MAP4K5, MAPK8, MARCHF6, MATR3, MAU2, MBIP, MBTD1, MDM4, MED23, MED6, MICU3, MIER1, MIER3,
MON2, MORC3, MOSMO, MSRA, MTF2, MTMR10, MYNN, MYSM1, N4BP2L1, N4BP2L2, NAA16, NAA25, NAA30, NAPB, NECAP1, NGDN, NHLRC2, NKTR, NMD3, NOL8, NPAT, NPHP3, NT5C3A, NUP54, ODR4,
OGA, ORC4, OSER1, OTUD3, OTUD4, PAN3, PAPOLG, PAXBP1, PCID2, PCM1, PCMTD1, PCMTD2, PCNP, PEX1, PFN1, PHC3, PHF20L1, PHF3, PHF6, PHIP, PIGA, PIK3C2A, PIKFYVE, PKM, PLEKHA1,
PLEKHA3, PNISR, PNRC2, POLK, PPIL4, PPM1A, PPP4R3A, PPP6R3, PRDX2, PRKACA, PRP4K, PRPF39, PRPF40A, PSMB5, PSTK, PTAR1, PTCD3, PUM2, PURB, RAB2B, RAB33B, RABGGTB, RALGAPA1, RAP2C, RAPGEF6,
RASA2, RB1CC1, RBBP6, RBL2, RBM26, RBM33, RBM39, RBM48, RBPJ, RC3H1, RC3H2, RCHY1, RCOR3, REV1, RFX3, RICTOR, RIF1, RIOK3, RLIG1, RNF103, RNF114, RNF138, RNF19A, RNF217, RNMT,
RO60, RORA, RPAIN, RPRD1A, RPS6KB1, RSBN1, RSBN1L, RSL24D1, RSRC2, RUFY2, SCAF11, SECISBP2, SENP2, SENP5, SENP6, SENP7, SEPSECS, SESTD1, SF3B1, SGK3, SIAH1, SIRT1, SLC25A36, SLC39A3, SMAD4,
SMAD5, SMC5, SMCHD1, SMURF2, SNRNP48, SNX13, SP3, SP4, SPATA6, SPOPL, SREK1, SRSF10, SRSF11, SRSF5, SS18L1, SUPV3L1, SUZ12, SWT1, TADA1, TAF1D, TAPT1, TARS3, TBC1D15, TBC1D23, TENT2,
THAP5, THAP9, THOC1, THUMPD2, TIAL1, TMEM161B, TNKS2, TPP2, TRA2A, TRAF6, TRIM13, TRMT13, TRPM7, TSC1, TSLIG2, TTC17, TTC32, TUBE1, TUT4, TXLNG, TXNDC16, TXNIP, TYW5, U2SURP, UBE2B,
UBE2W, UBN2, UBR2, UBXN4, UBXN7, UFM1, UHRF2, USP15, USP24, USP45, USP47, USPL1, VAMP4, VASP, VCPKMT, WAC, WASHC4, WDR33, WDR48, WDR75, WDSUB1, WHAMM, XRN1, YIPF4, YOD1,
YPEL5, YTHDC1, YTHDC2, ZBTB10, ZBTB11, ZBTB25, ZBTB34, ZBTB35, ZBTB41, ZBTB44, ZBTB5, ZC3H11A, ZC3H6, ZC3H7A, ZCCHC7, ZCCHC8, ZDHHC17, ZFAND1, ZMYM1, ZMYM2, ZMYM5, ZMYM6, ZNF12, ZNF136, ZNF140,
ZNF207, ZNF224, ZNF227, ZNF24, ZNF254, ZNF280D, ZNF292, ZNF326, ZNF383, ZNF431, ZNF451, ZNF506, ZNF525, ZNF529, ZNF567, ZNF595, ZNF615, ZNF638, ZNF639, ZNF644, ZNF654, ZNF655, ZNF721, ZNF791, ZNF800,
ZNF84, ZNF91, ZRANB2
